# ZNF225 (zinc finger protein 225)

Organism: Homo sapiens
Source: ChEA3 tissue library, circulatory
Content: genes co-expressed with the factor in samples of this tissue

Co-expressed genes (300):
ZNF570, WHAMMP3, KANSL1L, CCDC7, DNAH7, ZFP14, ZNF605, KIAA0825, MTO1, ZNF555, ZNF283, ZNF37BP, ZNF470, ZNF765, ALG11, SHPRH, PDXDC2P, UGT1A1, ZNF440, CEP97, ZNF615, LCN15, ZNF587B, USP45, SNX13,
ZNF224, DENND1B, ANGEL2, CCDC171, ZNF780B, CHRM5, ZNF439, ZNF441, GABPB2, ZDHHC17, ZNF519, ZNF546, ERBIN, C2orf81, METTL6, GADL1, SACK1F, ZNF549, ZNF788P, ZNF347, RBAK, POLK, PLEKHA5, ZNF621, TYW5,
UNC13C, PGGT1B, ZNF417, ZNF568, FBXL4, FER, PAPOLG, CEP350, ZNF160, ZNF626, ZNF451, ZNF252P, ANKRD20A19P, S100PBP, ZNF490, CCDC30, TBC1D32, NIBAN3, MLH3, UBE2Q2P2, TRIM4, POLR1HASP, ARID2, TMEM67, FAM106A,
KIAA2012, BRWD1, CLK4, HACE1, CCDC144BP, TMEM161B, ZNF638, BEST1, DNAJC24, WHAMMP2, RALGAPA1, SAMD8, ZNF674, UBR2, ZNF548, GPATCH2L, ZNF44, PUS7L, ZNF680, ZNF562, ZNF644, SLC60A2, EFCAB6, PPM1A, ICA1L,
BCLAF3, ZNF776, SMAD2, STXBP4, RP5-1000K24.2, ZNF37A, SEPSECS, GYG2P1, SMAD4, ZNF736, SLC14A2, PPP2R2B, PIK3C3, PTBP2, RP11-1023L17.1, DELEC1, CCDC66, PPP1R12A, CLHC1, RP11-504P24.3, ACSM2B, ZNF141, KIR3DX1, ZNF844, USP15,
ZNF529, MYSM1, CNTLN, ZNF197, ZNF850, DNAJB14, ACAP2, PGBD2, GTF2IP7, TBL1XR1, CCDC91, ZNF264, INO80D, RBM41, C12orf76, ZNF426, VCPIP1, ARMC8, MFSD8, CCDC122, ZNF383, C21orf91, USP33, CCNT2, XRN1,
ZNF667, CAPS2, ZNF891, ZNF557, PRDM5, PTPN4, FAM120C, ANKRD36, RP11-454F8.2, MYO9A, ARIH1, ODF2L, AGO3, CFAP69, ADH4, TTC39B, SPEF2, ZNF445, ZNF200, ZNF429, TCEANC2, MTERF1, B3GAT1, FAM47E, SETX,
TRAPPC3L, ZNF233, RP11-33B1.1, CATSPERG, RNASEL, INPP5B, PTGR2, ZNF791, CCDC186, CFAP92, SETDB2, HELB, ZNF382, PCCA, SLC35A3, GPR155, PTEN, RELCH, POU5F2, ZNF611, PDE6A, KIF27, CEP162, ABHD12B, AKAP9,
GOLGA2P5, GALR1, AC024560.3, HAPSTR1, KCTD18, INTS6, VNN3P, ZNF234, PTCD3, NHLRC3, FBXW7, RP11-169L17.3, SERPINA10, STK3, PTAR1, ZNF814, MED13, ZNF527, CEP44, ELF2, USF3, ARHGAP12, TMC2, TUT4, MORC3,
GPALPP1, TMEM236, AKR1B15, IRAK1BP1, BMS1P1, MCF2L2, HLA-L, ZNF675, ZNF91, CPN2, ZNF808, SSBP2, ZNF829, BRAF, AP3B2, TMEM116, ANKAR, DCHS2, ACADSB, CTD-2554C21.2, STK33, HELZ, CTD-2245F17.3, OXR1, ZC3H6,
NCOA2, ZBTB44, RUFY3, TTBK2, ZNF780A, TRAPPC6B, DHFR2, PRDM7, GK5, C4BPB, SLC27A5, CCDC125, RP11-74M13.4, RP11-632K20.7, THAP5, SBF2, CFAP221, ZBTB25, RSBN1, CROCCP3, ZNF280D, ERVW-1, TDRD3, ATAD2B, RP11-307A17.2,
DDHD1, TASOR, ZNF70, EFCAB13, SLC1A6, LINC02898, PALS2, OLA1P3, CYB5R5, RP11-252A24.2, EFHC1, CDKL5, ZNF670-ZNF695, FTO, TEX9, PPP5D1P, JMY, ZNF506, SREK1, N4BP2L2, VPS13B, CYB5R4, THAP6, EPC2, MKLN1
